Disease: autoimmune lymphoproliferative syndrome
Species: Mus musculus
Database: Rat Genome Database disease ontology annotations
Description: A hypersensitivity reaction type IV disease that is an inherited disorder in which the body cannot properly regulate the number of immune system cells (lymphocytes). It is characterized by the production of an abnormally large number of lymphocytes. Accumulation of excess lymphocytes results in enlargement of the lymph nodes, the liver, and the spleen.
Identifier: DOID:6688
Synonyms: ALPS; autoimmune lymphoproliferative syndromes; Canale-Smith syndrome
Parent terms: is a lymphoproliferative syndrome; is a hypersensitivity reaction type IV disease; is a autoimmune disease
Child terms with annotated genes: autoimmune lymphoproliferative syndrome type 2B (1); autoimmune lymphoproliferative syndrome type 4 (2); autoimmune lymphoproliferative syndrome type 3 (1); Autoimmune Lymphoproliferative Syndrome, Type IB (1); Autoimmune Lymphoproliferative Syndrome, Type IA (1); Autoimmune Lymphoproliferative Syndrome, Type V (1)
Evidence codes: IAGP association of genotype and phenotype; IMP mutant phenotype; ISO sequence orthology

Genes annotated directly (5):
- Fasl (Fas ligand): IAGP from MouseDO; ISO from CTD; ISO from OMIM; 1 more
- Mmp9 (matrix metallopeptidase 9): disease progression, IMP PMID:21376533
- Fas (Fas cell surface death receptor): IAGP from MouseDO; IMP PMID:10497009; ISO from OMIM; 4 more
- Casp8 (caspase 8): ISO from CTD
- Nras (Nras proto-oncogene, GTPase): ISO from CTD PMID:17517660

Further genes annotated to more specific terms (3):
Prkcd, Ctla4, Kras
